# NSL complex

Organism: Xenopus laevis
Source: Gene Ontology annotations
Aspect: cellular component
Evidence codes: IEA electronic annotation

A histone acetyltransferase complex that catalyzes the acetylation of a histone H4 lysine residues at several positions. In human, it contains the catalytic subunit MOF, NSL1/KIAA1267, NSL2/KANSL2, NSL3/KANSL3, MCRS1, PHF20, OGT1, WDR5 and HCF1.

Genes annotated directly (1):
- kansl3.L (KAT8 regulatory NSL complex subunit 3 L homeolog): part of, IEA

Identifier: GO:0044545
Synonyms: non-specific lethal complex
Parent terms: is a H4 histone acetyltransferase complex
